Williams-Beuren syndrome
Xenopus laevis, Alliance of Genome Resources disease annotations

A syndrome that is characterized by mild to moderate intellectual disability, a broad forehead, a short nose with a broad tip, full cheeks, and a wide mouth with full lips and difficulty with visual-spatial tasks and has material basis in hemizygous deletion of 1.5 to 1.8 Mb on chromosome 7q11.23.

Identifier: DOID:1928
Synonyms: Beuren syndrome; chromosome 7q11.23 deletion syndrome; chromosome 7q11.23 deletion syndrome, 1.5- to 1.8-MB; Fanconi Schlesinger syndrome; hypercalcemia-supravalvar aortic stenoses; hypercalcemia supravalvar aortic stenosis
Parent terms: is a autosomal dominant disease; is a chromosomal deletion syndrome; is a intellectual disability; is a supravalvular aortic stenosis
Evidence codes: IEA electronic annotation

Associated genes (10):
- dnajc30.L (DnaJ heat shock protein family (Hsp40) member C30 L homeolog): implicated via orthology, IEA based on DNAJC30 (Hsa)
- eif4h.L (eukaryotic translation initiation factor 4H L homeolog): implicated via orthology, IEA based on EIF4H (Hsa)
- ncf1.S (neutrophil cytosolic factor 1 S homeolog): implicated via orthology, IEA based on NCF1 (Hsa)
- fzd3.S (frizzled class receptor 3 S homeolog): implicated via orthology, IEA based on FZD3 (Hsa)
- fzd3.L (frizzled class receptor 3 L homeolog): implicated via orthology, IEA based on FZD3 (Hsa)
- ncf1.L (neutrophil cytosolic factor 1 L homeolog): implicated via orthology, IEA based on NCF1 (Hsa)
- rcc1l.L (Williams-Beuren syndrome cRCC1 likeL homeolog): implicated via orthology, IEA based on RCC1L (Hsa)
- bud23.L (BUD23, rRNA methyltransferase and ribosome maturation factor L homeolog): implicated via orthology, IEA based on BUD23 (Hsa)
- fkbp6.L (FKBP prolyl isomerase family member 6 L homeolog): implicated via orthology, IEA based on FKBP6 (Hsa)
- eif4h.S (eukaryotic translation initiation factor 4H S homeolog): implicated via orthology, IEA based on EIF4H (Hsa)
